# autosomal dominant intellectual developmental disorder 67

Organism: Xenopus laevis
Source: Alliance of Genome Resources disease annotations
Evidence codes: IEA electronic annotation

An autosomal dominant intellectual developmental disorder characterized by global developmental delay with variably impaired intellectual development apparent from infancy or early childhood that has material basis in heterozygous mutation in the GRIA1 gene on chromosome 5q33.

Associated genes (2):
- gria1.L (glutamate receptor, ionotropic, AMPA 1 L homeolog): implicated via orthology, IEA based on GRIA1 (Hsa)
- gria1.S (glutamate receptor, ionotropic, AMPA 1 S homeolog): implicated via orthology, IEA based on GRIA1 (Hsa)

Identifier: DOID:0061040
Synonyms: autosomal dominant mental retardation 67; MRD67
Parent terms: is a autosomal dominant intellectual developmental disorder
